PVT1 (Pvt1 oncogene)
Homo sapiens, LncTarD

Positively regulated targets (63):
- STAT1 (signal transducer and activator of transcription 1): Hepatocellular carcinoma, histone modification, apoptosis process(-);immunotherapies(-); PMID 29715456
- UPF1 (UPF1 RNA helicase and ATPase): Breast cancer, interact with protein, cell proliferation(+);cell metastasis(+); PMID 34922601
- MMP2 (matrix metallopeptidase 2): Diabetic cataract, ceRNA(miR-214-3p), cell proliferation(+);apoptosis process(+); PMID 31755246
- MCL1 (MCL1 apoptosis regulator, BCL2 family member): Renal cell carcinoma, apoptosis process(-); PMID 29254209
- MIR486-1 (microRNA 486-1): Multiple myeloma, cell proliferation(-);apoptosis process(+); PMID 31900844
- MDM2 (MDM2 proto-oncogene): Uveal melanoma, ceRNA(miR-17-3p), tumorigenesis(+);p53 signaling pathway(+); PMID 31770435
- BCL2 (BCL2 apoptosis regulator): Osteosarcoma, ceRNA(miR-195), apoptosis process(-);cancer progression(+); Colorectal cancer, chemoresistance(+); Cervical cancer, cell cycle(+);cancer progression(+);apoptosis process(-); Gastric cancer, cell growth(+);chemoresistance(+);apoptosis process(-); PMID 27813492, 29693171, 31322217, 31205469
- ERG (ETS transcription factor ERG): Osteosarcoma, interact with protein, cell growth(+);cell migration(+); Osteosarcoma, ceRNA(miR-183-5p), cell growth(+);cell migration(+); PMID 31699956
- MYC (MYC proto-oncogene, bHLH transcription factor): Colorectal cancer, cell proliferation(+);apoptosis process(-); Acute promyelocytic leukemia, cell proliferation(+); Ovarian cancer, cell proliferation(+); Breast cancer, cell proliferation(+); Acute myeloid leukemia, apoptosis process(+);cell viability(-); Hepatitis B, histone modification, cell proliferation(+);cell invasion(+);cell migration(+); PMID 28381186, 26545364, 17908964, 25043044, 32406010, 31894346
- TSHR (thyroid stimulating hormone receptor): Thyroid cancer, transcriptional regulation, cell proliferation(+); PMID 26427660
- EZH2 (enhancer of zeste 2 polycomb repressive complex 2 subunit): Malignant glioma, prognosis(-);cell proliferation(+);cell invasion(+); Ovarian cancer, interact with protein, epithelial to mesenchymal transition(+); Cholangiocarcinoma, interact with protein, cell proliferation(+);cell migration(+); Melanoma, interact with protein, tumorigenesis(+);cell metastasis(+); Hepatocellular carcinoma, interact with protein, cancer progression(+); Cervical cancer, interact with protein, chemoresistance(-);epithelial to mesenchymal transition(+);cell proliferation(+);cell migration(+); Non-small cell lung cancer, interact with protein, apoptosis process(-);cell proliferation(+); Thyroid cancer, interact with protein, cell proliferation(+); Uveal melanoma, cell proliferation(-);apoptosis process(+); Hepatitis B, interact with protein, cell proliferation(+);cell invasion(+);cell migration(+); PMID 29046366, 30197791, 30388624, 29286144, 28800314, 28296507, 27272214, 26908628, 26427660, 31002139, 31894346
- NFKB1 (nuclear factor kappa B subunit 1): Atherosclerosis, inflammatory response(+);cancer progression(+); PMID 34775377
- ABCB1 (ATP binding cassette subfamily B member 1): Colorectal cancer, chemoresistance(+); Gastric cancer, chemoresistance(+); PMID 29693171, 25956062
- MMP9 (matrix metallopeptidase 9): Non-small cell lung cancer, ceRNA(miR-200a);ceRNA(miR-200b), cell invasion(+); PMID 28731781
- SMAD4 (SMAD family member 4): Pancreatic cancer, epithelial to mesenchymal transition(+);TGF-beta/SMAD signaling pathway(+); PMID 29845201
- ATG7 (autophagy related 7): Malignant glioma, ceRNA(miR-186), cell proliferation(+);cell migration;angiogenesis(+); PMID 28351322
- ABCC1 (ATP binding cassette subfamily C member 1 (ABCC1 blood group)): Colorectal cancer, chemoresistance(+); Gastric cancer, chemoresistance(+); PMID 29693171, 25956062
- FOXQ1 (forkhead box Q1): Breast cancer, ceRNA(miR-128-3p), cell proliferation(+);cell metastasis(+); PMID 34922601
- ARL2 (ARF like GTPase 2): Cervical cancer, ceRNA(miR-503), cell proliferation(+);cell migration(+);cell invasion(-);tumorigenesis(+); PMID 33817293
- CDK1 (cyclin dependent kinase 1): Urinary bladder cancer, ceRNA(miR-31), cell growth(+);cell migration(+);cell invasion(+); PMID 30317572
- STAT3 (signal transducer and activator of transcription 3): Hepatoblastoma, cell proliferation(+);cell growth(+); PMID 31572006
- SLC2A1 (solute carrier family 2 member 1): Oral squamous cell carcinoma, ceRNA(miR-150-5p), cell proliferation(+);cell invasion(+);cell migration(+);apoptosis process(-); PMID 32945498
- GREM1 (gremlin 1, DAN family BMP antagonist): Malignant glioma, ceRNA(miR-128-3p), tumorigenesis(+);cancer progression(+);BMP signaling pathway(+); PMID 30120709
- KIF23 (kinesin family member 23): Prostate cancer, ceRNA(miR-15a-5p), cell proliferation(-);cell migration(-);cell invasion(-);apoptosis process(+); PMID 32624708
- INCENP (inner centromere protein): Hepatocellular carcinoma, ceRNA(miR-424-5p), cell proliferation(+); PMID 29975928
- HMGB1 (high mobility group box 1): Osteoarthritis, ceRNA(miR-93-5p), cell proliferation(+);cell viability(+);apoptosis process(+);inflammatory response(+);TLR4/NF-kB signaling pathway(+); PMID 33174011
- HIF1A (hypoxia inducible factor 1 subunit alpha): Gastric cancer, ceRNA(miR-186), cell proliferation(+);cell invasion(+); PMID 28122299
- CCND1 (cyclin D1): Osteosarcoma, ceRNA(miR-195), apoptosis process(-);cancer progression(+); Thyroid cancer, cell proliferation(+); Cervical cancer, cell cycle(+);cancer progression(+);apoptosis process(-); PMID 27813492, 26427660, 31322217
- FOXO3 (forkhead box O3): Primary ovarian insufficiency, phosphorylation, apoptosis process(+); PMID 33393111
- FOXM1 (forkhead box M1): Gastric cancer, interact with protein, cell growth(+);cell invasion(+); Malignant mesothelioma, cell proliferation(+);cell migration(+);cell cycle(-); PMID 27756785, 34859258
- AGO1 (argonaute RISC component 1): Ovarian cancer, ceRNA(miR-148a-3p), apoptosis process(-);cell migration(+);cell invasion(+);cell proliferation(+);cell viability(+);TGF-beta signaling pathway(+); PMID 34288373
- FASN (fatty acid synthase): Osteosarcoma, ceRNA(miR-195), apoptosis process(-);cancer progression(+); PMID 27813492
- FSCN1 (fascin actin-bundling protein 1): Esophageal cancer, ceRNA(miR-145), cell migration(+);cell invasion(+);apoptosis process(-);cell viability(+);tumor growth(+); PMID 31369196
- IGF1R (insulin like growth factor 1 receptor): Papillary thyroid carcinoma, ceRNA(miR-30a), cell viability(+);cell invasion(+); PMID 29803929
- WT1 (WT1 transcription factor): Kidney disease, ceRNA(miR-23b-3p), cell proliferation(+);fibrotic(+); PMID 32322310
- BECN1 (beclin 1): Malignant glioma, ceRNA(miR-186), cell proliferation(+);cell migration;angiogenesis(+); PMID 28351322
- NCKAP1L (NCK associated protein 1 like): Abdominal aortic aneurysm, ceRNA(miR-3127-5p), cell proliferation(-);apoptosis process(+); PMID 34898354
- YAP1 (Yes1 associated transcriptional regulator): Hepatocellular carcinoma, ceRNA(miR-186-5p), tumorigenesis(+);cell metastasis(+); Oesophageal adenocarcinoma, cell proliferation(+);cell invasion(+);colony formation(+); PMID 28656879, 31601234
- HK2 (hexokinase 2): Osteosarcoma, ceRNA(miR-497), glucose metabolic process(+);cancer progression(+); Gallbladder cancer, ceRNA(miR-143), cancer progression(+);glycolysis(+);cell proliferation(+);cell invasion(+);cell migration(+); PMID 28602700, 30825877
- GRB2 (growth factor receptor bound protein 2): Atherosclerosis, ceRNA(miR-153-3p), ERK1/2 signaling pathway(+);cell injury(+);cancer progression(+); PMID 34627697
- MET (MET proto-oncogene, receptor tyrosine kinase): Osteosarcoma, ceRNA(miR-152), chemoresistance(+);PI3K/AKT signaling pathway(+); PMID 30661902
- TRAF3 (TNF receptor associated factor 3): Osteoarthritis, ceRNA(miR-27b-3p), cell autophagy(-);cell viability(-);apoptosis process(+);inflammatory response(+); PMID 31863917
- MAPK: Atherosclerosis, inflammatory response(+);cancer progression(+); PMID 34775377
- ECM1 (extracellular matrix protein 1): Cervical cancer, ceRNA(miR-486-3p), cell proliferation(+);cell viability(+); PMID 31943014
- KLF5 (KLF transcription factor 5): Cholangiocarcinoma, ceRNA(KLF5), cell proliferation(+); PMID 34337058
- SOX2 (SRY-box transcription factor 2): Ovarian cancer, cell invasion(+);cell proliferation(+); PMID 30468460
- ITGB8 (integrin subunit beta 8): Non-small cell lung cancer, ceRNA(miR-145-5p), cell proliferation(+);cell invasion(+);cell migration(+);MEK/ERK signaling pathway(+);apoptosis process(-); PMID 32202906
- NOTCH2 (notch receptor 2): Retinoblastoma, ceRNA(miR-488-3p), tumorigenesis(+);cell proliferation(+);cell invasion(+);cell migration(+);cell cycle(+);apoptosis process(-); PMID 30797143
- Beclin-1: Non-small cell lung cancer, ceRNA(miR-216b), chemoresistance(+); PMID 30859368
- MTOR (mechanistic target of rapamycin kinase): Colorectal cancer, chemoresistance(+); Gastric cancer, chemoresistance(+); PMID 29693171, 25956062
- HILPDA (hypoxia inducible lipid droplet associated): Hepatocellular carcinoma, ceRNA(miR-150), cell proliferation(+);cell invasion(+); PMID 30205391
- IRS1 (insulin receptor substrate 1): Colorectal cancer, ceRNA(miR-214-3p), cell proliferation(+);cell invasion(+);apoptosis process(-); PMID 31125260
- RUNX2 (RUNX family transcription factor 2): Colon cancer, ceRNA(miR-30d-5p), cell metastasis(+);cell proliferation(+); PMID 29552759
- TWIST1 (twist family bHLH transcription factor 1): Prostate cancer, ceRNA(miR-186), epithelial to mesenchymal transition(+); PMID 29452232
- ATG3 (autophagy related 3): Hepatocellular carcinoma, ceRNA(miR-365), cell autophagy(+); PMID 30794914
- LASP1 (LIM and SH3 protein 1): Esophagus squamous cell carcinoma, ceRNA(miR-203), cancer progression(+); Esophagus squamous cell carcinoma, ceRNA(miR-203), cell migration(+); PMID 28404954, 32185664
- DGCR8 (DGCR8 microprocessor complex subunit): Pancreatic carcinoma, ceRNA(miR-1207-5p;miR-1207-3p), cell growth(-); Pancreatic carcinoma, ceRNA(miR-1207-5p;miR-1207-3p), cell growth(+);chemosensitivity(-); PMID 30341811
- ULK1 (unc-51 like autophagy activating kinase 1): Pancreatic ductal adenocarcinoma, ceRNA(miR-20a-5p), cell autophagy(+);cancer progression(+); Pancreatic ductal adenocarcinoma, ceRNA(miR-20a-5p), cell autophagy(+); PMID 30001707, 32257946
- SCUBE2 (signal peptide, CUB domain and EGF like domain containing 2): Rheumatoid arthritis, ceRNA(miR-543), cell proliferation(+);apoptosis process(-); PMID 32293498
- VEGFA (vascular endothelial growth factor A): Non-small cell lung cancer, ceRNA(miR-29c), angiogenesis(+); Colorectal cancer, tumorigenesis(+); PMID 31326971, 32276209
- DROSHA (drosha ribonuclease III): Pancreatic carcinoma, ceRNA(miR-1207-5p;miR-1207-3p), cell growth(+);chemosensitivity(-); PMID 30341811
- SOX9 (SRY-box transcription factor 9): Non-small cell lung cancer, ceRNA(miR-361-3p), cell growth(+);cell metastasis(+);cell proliferation(+);cell migration(+);cell invasion(+);apoptosis process(-);WNT/beta-catenin signaling pathway(+); PMID 32197208
- RAB34 (RAB34, member RAS oncogene family): Non-small cell lung cancer, ceRNA(miR-148), cell proliferation(+);cell migration(+); PMID 32184617

Negatively regulated targets (34):
- miR-448: Pancreatic ductal adenocarcinoma, ceRNA(miR-448), cell proliferation(+);cell metastasis(+); PMID 32257946, 28657147
- MRPL28 (mitochondrial ribosomal protein L28): Gastric cancer, histone modification, cell proliferation(+);prognosis(-); PMID 25890171
- MIR149 (microRNA 149): Asthma, cell injury(+);inflammatory response(+);apoptosis process(+); PMID 32830409
- MIR140 (microRNA 140): Ovarian cancer, sponge, cell proliferation(+);cell viability(+);metabolic process(+); PMID 31222482
- MIR214 (microRNA 214): Hepatocellular carcinoma, histone modification, cancer progression(+); Ovarian cancer, histone modification, epithelial to mesenchymal transition(+); PMID 28800314, 30197791
- miR-145-5p: Rheumatoid arthritis, sponge, NF-kB signaling pathway(-);apoptosis process(-); PMID 32918701
- SMAD2 (SMAD family member 2): Pancreatic cancer, epithelial to mesenchymal transition(+);TGF-beta/SMAD signaling pathway(+); PMID 29845201
- miR-199a-5p: Lung cancer, sponse, cell proliferation;cell invasion;cell metastasis;apoptosis process; PMID 30417217
- FGF2 (fibroblast growth factor 2): Endometrial cancer, ceRNA(miR-195-5p), cancer progression(+); PMID 30031900
- miR<U+2011>16: Cervical cancer, sponge, cell cycle(+);cancer progression(+);apoptosis process(-); PMID 31322217
- CDKN2A (cyclin dependent kinase inhibitor 2A): Gastric cancer, histone modification, cell proliferation(+);prognosis(-); PMID 25890171
- BNIP3 (BCL2 interacting protein 3): Gastric cancer, DNA methylation, chemoresistance(+);cell proliferation(-); PMID 34678458
- miR-190a-5p: Malignant glioma, sponge, cell proliferation(+);cancer progression(+); Chronic heart failure, sponge, cell proliferation(+); PMID 29501773, 32266032
- miR-488-3p: Osteoarthritis, sponge, apoptosis process(+); Malignant glioma, sponge, cell proliferation(+);cancer progression(+); PMID 28520497, 29501773
- FGFR1 (fibroblast growth factor receptor 1): Endometrial cancer, ceRNA(miR-195-5p), cancer progression(+); PMID 30031900
- MIR26B (microRNA 26b): Colon cancer, sponge, cell metastasis(+);cell proliferation(+); Melanoma, sponge, cancer progression(+); PMID 30504754, 28409552
- MIR126 (microRNA 126): Lung cancer, sponse, cell proliferation;cell invasion;cell metastasis;apoptosis process; PMID 30417217
- ANGPTL4 (angiopoietin like 4): Cholangiocarcinoma, histone modification, cell proliferation(+);cell migration(+); PMID 30388624
- MIR424 (microRNA 424): Cervical cancer, sponge, cancer progression(+); Malignant glioma, sponge, cancer progression(+);cell viability(+);cell migration(+);cell invasion(+); PMID 28276314, 30832754
- TGFB1 (transforming growth factor beta 1): Pancreatic cancer, epithelial to mesenchymal transition(+);TGF-beta/SMAD signaling pathway(+); Cervical squamous cell carcinoma, cell growth(+); PMID 29845201, 29760583
- miR-133a: Ovarian cancer, sponge, cell proliferation(+);cell invasion(+); PMID 29957467
- MIR200C (microRNA 200c): Melanoma, histone modification, tumorigenesis(+);cell metastasis(+); PMID 29286144
- MIR200B (microRNA 200b): Cervical cancer, histone modification, cell proliferation(-);cell migration(-); PMID 27272214
- FOXA1 (forkhead box A1): Kidney disease, DNA methylation, cell injury(+);apoptosis process(+); PMID 31371698
- MIR497 (microRNA 497): Non-small cell lung cancer, sponge, tumorigenesis(-); Lung cancer, sponse, cell proliferation;cell invasion;cell metastasis;apoptosis process; PMID 29133127, 30417217
- CDKN1A (cyclin dependent kinase inhibitor 1A): Pancreatic cancer, epithelial to mesenchymal transition(+);cell proliferation(+);cell migration(+); Non-small cell lung cancer, cell proliferation(+); Triple-negative breast cancer, epithelial to mesenchymal transition(+);cell viability(+);cell migration(+); PMID 28355965, 26490983, 30371726
- CDKN2B (cyclin dependent kinase inhibitor 2B): Non-small cell lung cancer, cell proliferation(+); PMID 26490983
- MIR195 (microRNA 195): Cervical cancer, histone modification;sponge, chemoresistance(+);epithelial to mesenchymal transition(-); Non-small cell lung cancer, sponge, radiosensitivity(+); Lung cancer, sponse, cell proliferation;cell invasion;cell metastasis;apoptosis process; PMID 28296507, 28848163, 30417217
- miR-30d-5p: Gallbladder cancer, sponge, cell proliferation(-);cell invasion(-); PMID 32689767
- MIR146A (microRNA 146a): Prostate cancer, DNA methylation, cell growth(+);apoptosis process(-); PMID 27794184
- miR-519d-3p: Laryngeal squamous cell carcinoma, sponge, cell proliferation(+);cell migration(+); Laryngeal squamous cell carcinoma, cell proliferation(-);cell migration(-);apoptosis process(+); PMID 30304557
- LATS2 (large tumor suppressor kinase 2): Non-small cell lung cancer, histone modification, apoptosis process(-);cell proliferation(+); PMID 26908628
- miR-17-5p: Septic acute kidney injury, sponge, cell viability(-);inflammatory response(+);apoptosis process(+); PMID 34089461
- miR181a-5p: Non-small cell lung cancer, cell growth(+); PMID 31707347

Targets reported both ways (2):
- SMAD3 (SMAD family member 3): Pancreatic cancer, epithelial to mesenchymal transition(+);TGF-beta/SMAD signaling pathway(+); Cervical cancer, ceRNA(miR-140-5p), cell proliferation(+);cell invasion(+);cell migration(+); PMID 29845201, 31626590
- SP1 (Sp1 transcription factor): Atrial fibrillation, ceRNA(miR-128-3p), TGF-beta1/SMAD signaling pathway(+);cell proliferation(+); Non-small cell lung cancer, cell growth(+); PMID 30894138, 31707347

Targets, other relation (3):
- miR-16-5p: Colorectal cancer, RNA stability, tumorigenesis(+); PMID 32276209
- TFRC (transferrin receptor): Ischemic stroke, ceRNA(miR-214), ferroptosis(+); PMID 32827544
- TP53 (tumor protein p53): Ischemic stroke, ceRNA(miR-214), ferroptosis(+); PMID 32827544
